Organism: Bos taurus
Source: Gene Ontology annotations
Aspect: molecular function
Evidence codes: IBA biological aspect of ancestor; IEA electronic annotation

Genes annotated directly (4):
- PGLYRP1 (peptidoglycan recognition protein 1): enables, IEA; IBA
- PGLYRP2 (peptidoglycan recognition protein 2): enables, IEA; IBA
- PGLYRP3 (peptidoglycan recognition protein 3): enables, IEA
- PGLYRP4 (peptidoglycan recognition protein 4): enables, IEA; IBA

GO term: N-acetylmuramoyl-L-alanine amidase activity
Catalysis of the hydrolysis of the link between N-acetylmuramoyl residues and L-amino acid residues in certain bacterial cell-wall glycopeptides.
Identifier: GO:0008745
Parent terms: is a hydrolase activity, acting on carbon-nitrogen (but not peptide) bonds, in linear amides; is a peptidoglycan muralytic activity
